H3K9ac_Brain Substantia Nigra
Homo sapiens, Harmonizome dataset Roadmap Epigenomics Histone Modification Site Profiles

Set type: histone modification site profile
Association: gene-histone modification site profile associations by modification of histone near gene in cell or tissue
Measurement: histone DNA-binding by ChIP-seq

Genes (2735):
AAAS, AAGAB, AARS2, AARSD1, AATF, ABCA15P, ABCA17P, ABCA3, ABCA5, ABCA6, ABCA7, ABCA9, ABCC4, ABCD1, ABCD3, ABHD3, ABL1, ABL2, ABRACL, ABRAXAS1, ACACA, ACAD10, ACAP2, ACBD4, ACBD5,
ACCS, ACHE, ACO2, ACOT8, ACOT9, ACP6, ACSBG1, ACSL4, ACSM5, ACTR10, ACTR2, ACVR1, ADAM12, ADAM32, ADAMTS14, ADAMTS3, ADAMTS6, ADAMTS7, ADAMTSL1, ADAT2, ADCY6, ADD2, ADGRA3, ADGRB2, ADGRF3,
ADGRL1, ADH5, ADI1, ADIG, ADIRF, ADPRM, AGAP3, AGBL2, AGK, AGL, AGO4, AGPAT4-IT1, AGPAT5, AGTRAP, AK2, AK3, AKAP13, ALAD, ALAS1, ALDH16A1, ALDH1B1, ALDH3A2, ALDH5A1, ALDH9A1, ALG10B,
ALKBH3, ALKBH6, ALKBH8, ALMS1, ALOX5, ALPK1, ALYREF, AMDHD1, AMOT, AMZ2P1, ANAPC11, ANKEF1, ANKFN1, ANKHD1, ANKHD1-EIF4EBP3, ANKIB1, ANKMY2, ANKRD16, ANKRD24, ANKRD29, ANKRD31, ANKRD36, ANKRD42, ANKRD49, ANKS1B,
ANKS3, ANO10, ANO5, ANXA11, ANXA7, AOPEP, AOX2P, AP2B1, AP3B2, AP4S1, AP5M1, APBA2, APBA3, APEX2, APOB, APOBEC3C, APOBEC3F, APOBEC3G, APOL6, APOO, APOOL, AQP11, AQP3, AQP4-AS1, AQR,
ARFGEF2, ARHGAP11A, ARHGAP19, ARHGAP19-SLIT1, ARHGAP20, ARHGAP26, ARHGAP5, ARHGEF3, ARHGEF7, ARL1, ARL2, ARL2-SNX15, ARL4A, ARL6, ARL6IP1, ARL6IP4, ARL6IP6, ARMCX1, ARMH1, ARMH4, ARRB2, ARRDC1, ARSA, ART5, ASAH2B,
ASAP2, ASB13, ASH1L, ASL, ASPHD1, ASPM, ASPRV1, ATAD1, ATAD3A, ATAD5, ATF5, ATG10, ATG16L2, ATG4A, ATP1B3, ATP5F1A, ATP5F1C, ATP5IF1, ATP5MC2, ATP5MJ, ATP5MK, ATP6V0B, ATP6V1E1, ATP7B, ATP8B3,
ATP9B, ATPAF2, ATRX, ATXN3, ATXN7L2, AUNIP, AUP1, AURKA, AVPR1B, AZGP1, B3GALNT1, B3GALNT2, B3GALT5-AS1, B3GLCT, B3GNT9, BABAM1, BARD1, BASP1, BATF2, BBS1, BBS4, BBS7, BCAM, BCAP31, BCAS3,
BCHE, BCKDHA, BCL2L12, BCO1, BCRP2, BCS1L, BDNF-AS, BEX1, BHLHE22, BIK, BIRC3, BLM, BLOC1S2, BLVRA, BLVRB, BLZF1, BMS1, BNC2, BOLA3, BOLA3-DT, BOP1, BORCS8, BORCS8-MEF2B, BPGM, BPHL,
BPIFB1, BRAP, BRAT1, BRCA1, BRCA2, BRCC3, BRD1, BRIP1, BRIX1, BRK1, BRMS1L, BST2, BTBD2, BTF3, BTN2A3P, BTN3A2, BTRC, BZW1, BZW2, C12orf60, C18ORF21, C19orf12, C19orf47, C1orf53, C1QC,
C1QL1, C1QTNF3, C1R, C22orf23, C2CD3, C2CD5, C2orf15, C3orf52, C5orf34, C5orf63, C6orf120, C7orf25, C8orf34, CA11, CA13, CA3, CA5B, CA8, CABCOCO1, CABLES2, CABYR, CACNA2D1, CACNA2D2, CACNA2D3, CACNB1,
CACNB4, CACTIN-AS1, CADPS, CAMK4, CAMSAP1, CAPN1, CAPRIN2, CARD9, CARMIL1, CARNMT1, CASC15, CASP4, CATSPERG, CBL, CBLN1, CBX3P2, CCDC102A, CCDC117, CCDC121, CCDC124, CCDC13, CCDC134, CCDC138, CCDC144BP, CCDC146,
CCDC149, CCDC15, CCDC150, CCDC152, CCDC159, CCDC167, CCDC170, CCDC171, CCDC180, CCDC181, CCDC25, CCDC39, CCDC59, CCDC62, CCDC71L, CCDC77, CCDC83, CCDC88C, CCN2, CCN3, CCNB1, CCNB2, CCNE1, CCNE2, CCNG1,
CCNG2, CCNI2, CCNJL, CCNT2, CCR5, CCSER1, CCT4, CCT6A2P, CCT6B, CD109, CD160, CD274, CD46, CD47, CD8A, CD99P1, CDC20B, CDC25A, CDC37, CDC37L1, CDC42BPB, CDC42SE1, CDC73, CDCA4, CDH18,
CDH8, CDIPT, CDK11A, CDK11B, CDK19, CDK5, CDK7, CDKAL1, CDKL2, CDKL4, CDKN2B, CDKN3, CDON, CDT1, CEACAM1, CEMIP, CENPE, CENPH, CENPL, CENPN, CENPO, CENPQ, CENPW, CEP126, CEP135,
CEP15, CEP162, CEP19, CEP41, CEP43, CEP55, CEP76, CEP83, CFAP161, CFAP206, CFAP20DC, CFAP221, CFAP263, CFAP276, CFAP43, CFAP44, CFAP52, CFAP61, CFAP69, CFAP92, CFDP1, CFTR, CHAC1, CHAF1B, CHCHD2,
CHCHD6, CHCHD7, CHFR, CHIC1, CHKA, CHL1, CHMP1B, CHRD, CHRNA5, CIAO3, CIAPIN1, CIB2, CIBAR1-DT, CIDEB, CIDECP1, CIMAP3, CIMIP6, CIP2A, CIT, CLASP1, CLCN5, CLDN1, CLDN23, CLGN, CLNS1A,
CLP1, CLTC, CLUHP3, CLYBL, CMAHP, CMC4, CMPK2, CMSS1, CMTM2, CMTR1, CNIH4, CNNM3, CNOT1, CNOT10, CNOT11, CNOT12, CNOT4, CNTF, CNTLN, CNTNAP4, COA1, COA3, COG1, COIL, COL14A1,
COL4A5, COL4A6, COL5A2, COL8A1, COMMD10, COMMD4, COPB1, COPG1, COPG2, COPS2, COPS5, COPS8, COQ10B, COQ9, CORO6, COX16, COX20, COX5B, COX6A2, COX8A, CPAP, CPLANE1, CPSF4, CPT1C, CR1L,
CRAMP1, CRBN, CREBRF, CREG2, CRIP2, CRNDE, CROT, CRYBG1, CRYZL1, CS, CSK, CSNK1G1, CSTB, CSTF1, CSTF2, CSTPP1, CTC1, CTDSP1, CTDSPL2, CTNNA3, CTNNBL1, CTNS, CTSC, CTSK, CTSV,
CTU1, CWC22, CWC25, CWF19L2, CX3CR1, CXCL16, CXCL2, CXorf58, CYB561, CYB5B, CYBRD1, CYP2J2, CYP2U1, CYP39A1, CYP4V2, CYP7B1, DAP, DAPK3, DARS2, DBF4B, DBIL5P, DBNDD1, DCAF15, DCAF4, DCDC1,
DCTN6, DCTPP1, DCUN1D1, DCUN1D3, DCUN1D5, DDAH1, DDIT4L, DDO, DDX10, DDX11, DDX11L2, DDX19B, DDX27, DDX28, DDX39B, DDX51, DDX60, DDX60L, DEDD2, DEF6, DEF8, DEMA1, DENND1C, DEPDC1, DERL2,
DET1, DGKG, DHDH, DHFR, DHRS3, DHRS4, DHRS4L1, DHRS7, DHX15, DHX30, DIABLO, DKFZP434A062, DKK2, DLAT, DLEC1, DLEU7, DLG2, DLX5, DMAC1, DMC1, DNAAF11, DNAAF3, DNAAF4-CCPG1, DNAAF5, DNAAF8,
DNAJB13, DNAJB14, DNAJB5, DNAJB6, DNAJC12, DNAJC18, DNAJC19, DNAJC24, DNAJC28, DNAJC9, DNAJC9-AS1, DNHD1, DNMT3B, DOC2GP, DOCK7, DOCK8-AS1, DOCK9, DOK4, DOK5, DPCD, DPH3, DPM1, DPP7, DPY19L2, DPY19L2P2,
DPY19L3, DPY19L4, DPY30, DRAM1, DRC2, DRG1, DRG2, DSC2, DSCC1, DSE, DUS4L, DUSP1, DUSP15, DUSP4, DUSP5, DUT, DYNC1LI1, DYNC2LI1, DYNLRB2, DYNLT2B, DYNLT3, DYNLT5, DYRK3, DZIP3, E2F5,
EBP, EBPL, ECD, ECI1, ECI2, ECM2, ECRG4, EDEM3, EDF1, EDNRA, EEF1AKMT1, EEF1AKMT2, EEF1B2, EEF1DP3, EEF1E1, EEF1E1-BLOC1S5, EEF2KMT, EEIG2, EFCAB12, EFCAB6, EHHADH, EID3, EIF1AX, EIF2AK1, EIF2AK2,
EIF2B3, EIF2B5, EIF2S3, EIF3D, EIF3J, EIF3K, EIF3M, EIF4E2, EIF4EBP2, EIF4ENIF1, EIF5A2, EIF5B, ELAPOR1, ELAVL2, ELMOD1, ELMOD2, ELMOD3, ELN, ELOVL3, ELP4, EMBP1, EMC3, EMC4, EMC7, EMID1,
EML1, EML6, EMSY, EN2, ENAH, ENO2, ENO4, ENPP1, ENPP6, ENTPD3, EPB41L4A, EPB41L5, EPC2, EPG5, EPHA3, EPHB1, EPHB2, EPHX2, EPHX4, EPN1, ERAL1, ERAP1, ERC1, ERC2, ERCC2,
ERCC5, ERCC6L, ERCC6L2, ERCC6L2-AS1, ERCC8, ERI1, ERICH6B, ERO1B, ERP29, ESPL1, ESR2, ESYT3, ETV5, EVC2, EXD2, EXO1, EXO5, EXOC3L1, EXOC5, EXOC6B, EXOSC10, EXOSC4, EXOSC5, EXOSC6, F2R,
F2RL2, F5, FAAP100, FABP3, FABP6, FABP7, FAHD2A, FAHD2B, FAM110B, FAM111B, FAM117B, FAM120AOS, FAM131B, FAM135B, FAM13A, FAM149B1, FAM151B, FAM156A, FAM162B, FAM168B, FAM185A, FAM201A, FAM218A, FAM221A, FAM222B,
FAM234B, FAM241B, FAM3A, FAM47E-STBD1, FAM50B, FAM66B, FAM66C, FAM76B, FAM81A, FAM86C1P, FAM86C2P, FAM86EP, FANCA, FANCD2, FANCF, FANCI, FARS2, FARSB, FBF1, FBH1, FBLIM1, FBXL2, FBXL6, FBXO11, FBXO17,
FBXO21, FBXO25, FBXO27, FBXO38, FBXW7, FCGR2A, FCHO2, FDX2, FERRY3, FETUB, FGF11, FGF12, FGF22, FGF7, FGF9, FGFR1, FGGY, FHIP1A, FHOD3, FIRRM, FKBP11, FKBP1B, FKBP9, FKTN, FLI1,
FLJ33534, FLVCR2, FN3KRP, FNBP1L, FNIP1, FOSL1, FOXF1, FOXRED1, FPGS, FRAT1, FREM2, FRG1, FRMD4B, FRMD8, FRMPD1, FSAF1, FSCN1, FST, FSTL1, FUCA2, FXN, FXYD5, FYTTD1, FZD4, FZD8,
G0S2, GAA, GABPB1-IT1, GABRA2, GAL3ST3, GALM, GALNT3, GALNT4, GALNT5, GART, GAS1, GATB, GATD1, GBE1, GCC2, GDF10, GEMIN4, GEMIN8, GFM1, GFOD2, GFUS, GGH, GGT5, GGT6, GID4,
GINM1, GINS3, GIPC2, GIT2, GK, GKAP1, GLB1, GLB1L2, GLDC, GLI3, GLMN, GLO1, GLOD4, GLRB, GLS2, GLT8D1, GMDS, GNA14, GNL2, GNL3L, GNMT, GNPAT, GNPTAB, GOLGA1, GOLGA5,
GOLPH3L, GOLT1B, GOPC, GORAB, GPALPP1, GPAT3, GPC2, GPC4, GPD1L, GPN1, GPR12, GPR135, GPR150, GPR155, GPR161, GPR21, GPR3, GPR39, GPR75, GPR75-ASB3, GPRC5A, GPS1, GPSM1, GRAMD1C, GREM1,
GRHL1, GRPEL1, GSDME, GSPT2, GTF2E1, GTF2E2, GTF2F1, GTF2F2, GTF2H1, GTF2H2C, GTF2H2C_2, GTF2IRD1, GTF3C2, GTF3C5, GUCY2EP, GUF1, GUSB, GUSBP2, GUSBP4, H1-2, H2AC15, H2AC17, H2AC25, H2AC8, H2BC10,
H2BC12, H2BC15, H2BC17, H2BC26, H2BC8, H3C7, H4C11, H4C2, H4C3, HACD1, HACD2, HACD4, HACE1, HAS2, HASPIN, HAUS5, HAUS6, HCG11, HDAC8, HDHD2, HDHD5, HDX, HEATR1, HEATR5A, HEBP2,
HECA, HECTD4, HELLS, HELQ, HELZ2, HEMK1, HERC5, HERC6, HES1, HES4, HEY2, HGF, HGSNAT, HHIPL1, HIBADH, HIGD1A, HIGD2B, HIKESHI, HLA-L, HMCES, HMCN1, HMGCL, HMSD, HNRNPA1, HNRNPA1L2,
HNRNPA1P10, HOMER3, HPS5, HRAS, HRH2, HS2ST1, HS3ST4, HSBP1L1, HSD17B11, HSD17B12, HSD17B7, HSD17B7P2, HSD3B7, HSF1, HSPA13, HSPA4L, HSPA6, HSPBAP1, HTR7, HTRA2, ICA1L, IDH3G, IDNK, IDUA, IFI27L2,
IFT22, IFTAP, IGFBP6, IL11RA, IL12A, IL13, IL13RA1, IL15, IL17RD, IL20RA, IL22RA1, IMMP1L, IMPA1, IMPACT, INAFM1, ING3, ING4, INGX, INIP, INO80D, INPP4A, INPP4B, INPP5A, INPP5E, INPP5F,
INSIG2, INSYN2A, INTS1, INTS10, INTS8, INVS, IPMK, IQCH, IRAK4, IRF7, IRX2, IRX2-DT, ISG20, ITGA1, ITGA10, ITGBL1, ITIH4, ITPR1, IZUMO1, JAK3, JAM2, JHY, JMJD1C, JPH1, JPH2,
KANK1, KATNAL2, KATNB1, KBTBD2, KBTBD8, KCNC4, KCNE3, KCNH8, KCNJ3, KCNJ5, KCNJ8, KCNK13, KCNQ3, KCNQ4, KCNT2, KCTD19, KCTD20, KDELR2, KDM1A, KDM5A, KDM6B, KDR, KDSR, KHDC1, KIAA0232,
KIAA0586, KIAA1143, KIF14, KIF15, KIF16B, KIF18B, KIF27, KIF3B, KIF4A, KIF7, KIFC3, KIN, KL, KLF8, KLHDC1, KLHL24, KLHL26, KLHL36, KMO, KMT2C, KMT5A, KMT5C, KNL1, KPNA2, KRABD1,
KRABD4, KRAS, KRIT1, LACC1, LACTB, LAMP1, LAMTOR3, LAPTM4A, LARGE1, LARS2, LAS1L, LAT2, LCA5L, LCORL, LDAF1, LDAH, LDLRAD4, LEKR1, LENG9, LETM1, LETMD1, LFNG, LGALS1, LGALS8-AS1, LGALSL,
LGI1, LHFPL1, LHFPL3, LIG1, LIMA1, LIN7C, LINC00240, LINC00310, LINC00320, LINC00339, LINC00486, LINC00526, LINC00574, LINC00652, LINC01465, LINC01630, LINC02381, LINC02693, LINC02817, LIPT1, LMAN1, LMBR1, LMF2, LMNTD2, LMO1,
LNX2, LOC100128361, LOC100130950, LOC100130992, LOC100133091, LOC100133286, LOC100133315, LOC100134868, LOC100270746, LOC100270804, LOC100271832, LOC100287042, LOC100288069, LOC100288974, LOC100289561, LOC100499484, LOC100499489, LOC100505666, LOC100505715, LOC100507053, LOC100507250, LOC100507373, LOC100507501, LOC100630923, LOC100652768,
LOC148709, LOC153684, LOC220729, LOC284395, LOC284632, LOC284865, LOC285074, LOC339803, LOC344967, LOC389705, LOC389765, LOC391322, LOC401052, LOC440434, LOC441242, LOC441666, LOC554206, LOC554223, LOC644554, LOC645434, LOC645513, LOC646626, LOC646762, LOC652276, LOC653486,
LOC653653, LOC728613, LOC728819, LOC729506, LONP1, LOXL1, LOXL4, LPCAT1, LPCAT4, LPIN1, LPL, LPXN, LRAT, LRFN5, LRGUK, LRIF1, LRIG2, LRP2, LRP5, LRP6, LRRC2, LRRC20, LRRC28, LRRC34, LRRC58,
LRRIQ1, LRRN4CL, LSM5, LTA4H, LTB4R, LUZP1, LXN, LYPD3, LYRM1, LYRM4, LYRM9, LYSMD1, LZTFL1, MACO1, MACROD1, MAGED1, MAGEH1, MAIP1, MALT1, MAN1A1, MAN1A2, MAN2B2, MAN2C1, MANBA, MANSC1,
MAP2K4, MAP2K7, MAP3K9, MAPK14, MAPKAPK5, MAPKAPK5-AS1, MAPKBP1, MAPRE2, MARCHF2, MARVELD2, MATN3, MBOAT1, MBP, MBTD1, MCF2L2, MCM3AP, MCM6, MCM8, MCMDC2, MCTS1, MDGA2, MDH1, MDM4, ME1, MED12,
MED12L, MED4, MED6, MELTF, MEOX2, MESP2, METAP1D, METAP2, METTL13, METTL14, METTL25, METTL27, METTL2B, MEX3B, MFN1, MFSD8, MGA, MGC2889, MGC72080, MIA3, MICU2, MICU3, MID2, MIDN, MIER3,
MIF4GD, MIOS, MIPEP, MIPOL1, MIR1181, MIR1248, MIR1284, MIR142, MIR152, MIR181A1, MIR181B1, MIR193A, MIR2682, MIR3184, MIR34C, MIR3613, MIR3684, MIR3913-1, MIR3913-2, MIR3925, MIR423, MIR4251, MIR4434, MIR4469, MIR4479,
MIR4521, MIR4683, MIR4709, MIR4711, MIR4738, MIR4741, MIR4754, MIR4762, MIR4792, MIR4803, MIR570, MIR614, MIR936, MIRLET7I, MIS18A, MLF1, MLLT11, MLLT6, MMRN2, MMS22L, MMUT, MNS1, MOCS2, MOCS3, MOGAT1,
MON1B, MOSPD1, MOV10, MPLKIP, MPND, MPV17L2, MPZL3, MRPL12, MRPL13, MRPL4, MRPL45, MRPL45P2, MRPL47, MRPL58, MRPS10, MRPS18C, MRPS21, MRPS7, MSANTD2, MSH2, MST1L, MSTO1, MT1A, MT1E, MT1G,
MT1X, MTA3, MTBP, MTCP1, MTERF2, MTFMT, MTFR1, MTG2, MTHFD2, MTIF2, MTMR1, MTMR12, MTMR14, MTOR, MTRF1, MTRF1L, MUL1, MUS81, MVB12A, MXRA7, MYADM, MYBPHL, MYCBP, MYCNOS, MYDGF,
MYEF2, MYL5, MYL9, MYLK4, MYNN, MYO10, MYO1F, MYORG, MYPOP, MZT2A, N4BP2, N4BP2L1, NABP1, NALF1, NANP, NAP1L2, NAPB, NBR2, NCAPH2, NCK1, NCKAP5, NCLN, NCOA7, NCOR1, NDC1,
NDFIP1, NDST3, NDST4, NDUFA12, NDUFAB1, NDUFAF1, NDUFAF2, NDUFB5, NDUFB6, NDUFS1, NDUFS6, NDUFV3, NEBL, NECAP2, NECTIN3, NEIL3, NEK10, NEK2, NEK3, NEK5, NELFA, NELFB, NEMP1, NEU3, NEURL2,
NFE2L3, NFIB, NFKB2, NGDN, NHSL1-AS1, NICN1, NICOL1, NID1, NIPA2, NIPAL1, NIPAL3, NIPSNAP3B, NKAPL, NKRF, NKX3-1, NKX6-1, NLRP14, NMD3, NME1, NME1-NME2, NME2, NME3, NME7, NMI, NMRAL1,
NNT, NOA1, NOB1, NOC2L, NOC4L, NOL10, NOL11, NOL6, NOL7, NOL8, NOL9, NOLC1, NOP56, NOP58, NPFFR1, NPHP1, NPHP3, NPHP3-ACAD11, NPPA-AS1, NPTN, NPY1R, NR2F6, NR6A1, NRARP, NRGN,
NSMCE1, NSRP1, NSUN5, NT5M, NTN4, NUBP2, NUBPL, NUCB1, NUCLEOLIN, NUDC, NUDT12, NUDT16L2P, NUDT17, NUDT19, NUDT4, NUDT4B, NUDT7, NUDT8, NUDT9, NUFIP1, NUP107, NUP133, NUP35, NUSAP1, NYAP1,
OARD1, OASL, OBSL1, OCIAD1, OCIAD2, ODAD3, ODAD4, ODC1, OFD1, OGDH, OIP5, OIP5-AS1, OLIG2, ONECUT1, OPA3, OPN3, OPTN, ORC3, ORC4, OSMR, OSTM1, OTUD4, OTX2, OXNAD1, OXSR1,
P2RX4, P3H2, PACS1, PACS2, PAIP2, PAK2, PAK6-AS1, PALM2AKAP2, PALS1, PAN2, PAN3-AS1, PAPSS1, PARD6G, PARL, PARM1, PARP4, PARP9, PARPBP, PATJ, PBK, PBLD, PBX3, PBX4, PCARE, PCDHA10,
PCDHAC1, PCDHB15, PCDHB4, PCDHB5, PCDHGC4, PCED1A, PCGF3, PCGF6, PCLAF, PCLO, PCMTD1, PCNX4, PCSK4, PCYT1B, PDCD11, PDCD2, PDCL3, PDE10A, PDE1A, PDE8B, PDHA1, PDS5A, PDSS1, PDSS2, PDXDC1,
PDXDC2P-NPIPB14P, PDZD11, PDZD8, PDZRN4, PEAK3, PEPD, PET100, PET117, PEX13, PEX3, PEX7, PFDN1, PFDN4, PGAP2, PGBD1, PGBD2, PGBD4, PGCKA1, PGM2, PHACTR4, PHC1, PHF1, PHF20, PHKA2, PHLDA1,
PID1, PIGA, PIGB, PIGK, PIGU, PIGX, PIK3CA, PIK3R5, PILRB, PIP5K1B, PIR, PITPNM1, PITX3, PJA1, PKIB, PKN1, PKN3, PKNOX1, PLA1A, PLA2G12A, PLA2G7, PLA2R1, PLAG1, PLBD1, PLCB4,
PLCD3, PLCE1, PLEKHG1, PLEKHM1P1, PLIN4, PLPP5, PLPPR4, PLS1, PLXDC1, PM20D2, PMM2, PMP2, PMS2P1, PMS2P4, PMS2P5, PNISR, PNMA8A, PNPT1, POC1A, POC5, PODNL1, POGZ, POLA1, POLA2, POLD1,
POLH, POLI, POLK, POLL, POLR1D, POLR1F, POLR2F, POLR2J3, POLR2J4, POLR3K, POM121, POM121C, POMGNT2, POMZP3, PON2, PON3, POP4, POR, PORCN, POU2AF3, PPARGC1A, PPIC, PPIEL, PPIL2, PPP1R15B,
PPP1R1A, PPP1R26, PPP1R7, PPP2R5E, PPP3R1, PPP4R4, PPTC7, PQBP1, PRADC1, PRECSIT, PRELID2, PRH1-PRR4, PRKAA1, PRKAA2, PRKAB1, PRKAR1A, PRKCB, PRKCE, PRKCH, PRKCSH, PRLHR, PRMT1, PRMT5, PRMT9, PRND,
PRORSD1P, PROX1, PRPF3, PRPF39, PRPF8, PRPS1, PRPS2, PRR19, PRRG1, PRRT1, PRRT4, PRSS54, PRTG, PRXL2A, PSMB2, PSMB5, PSMC1, PSMD10, PSMD5, PSMD8, PSME4, PSTPIP1, PTBP3, PTCD1, PTCHD1,
PTER, PTGER2, PTGFRN, PTGR1, PTGR2, PTGS2, PTK6, PTPDC1, PTPMT1, PTRHD1, PUDP, PUS10, PUS7L, PVR, PWWP2B, PXT1, PXYLP1, PYCARD, QPCT, QRFP, QRSL1, QTRT1, R3HCC1L, R3HDM4, RAB20,
RAB22A, RAB2B, RAB3C, RAB40C, RAB4B, RAB4B-EGLN2, RAB6A, RABL2A, RABL3, RABL6, RAD1, RAD51AP1, RAD51D, RAD54B, RAE1, RAET1K, RAI14, RALA, RAMAC, RAMP3, RANBP10, RANBP2, RANBP6, RANBP9, RANGAP1,
RAP1GDS1, RAP2B, RAP2C, RARG, RARRES1, RARS2, RASA1, RASAL1, RASD2, RASL11B, RASSF7, RAVER1, RBAK, RBAK-RBAKDN, RBBP8, RBFA, RBL1, RBM11, RBM19, RBM24, RBM34, RBM42, RBM43, RBM8A, RBP7,
RBSN, RCC1L, RCE1, RCHY1, RCN1, RCOR1, RCOR3, RCSD1, RECQL, REEP3, REEP6, RELL1, RERG, RETSAT, REX1BD, RFC3, RFC4, RFESD, RFK, RFNG, RFTN1, RFWD3, RFXAP, RGL2, RGR,
RGS11, RGS17, RGS19, RGS2, RGS7BP, RIC3, RIIAD1, RIMS3, RIPK3, RIPOR2, RIT1, RMC1, RMND5A, RNF121, RNF126P1, RNF13, RNF167, RNF169, RNF25, RNF32, RNF32-DT, RNF40, RNGTT, ROCK2, ROPN1L,
ROR1, RPAP2, RPF2, RPH3AL, RPL13, RPL15, RPL23A, RPL23AP53, RPL23AP7, RPL23AP82, RPL36A, RPL36A-HNRNPH2, RPL37A, RPL39, RPL39L, RPLP0, RPN2, RPP25, RPP40, RPPH1, RPS23, RPS2P32, RPS5, RPS6KA3, RPS6KA5,
RPS6KA6, RPS6KB1, RPUSD3, RRAGB, RRN3, RRN3P2, RRP15, RSAD2, RSF1, RSPH1, RSPH4A, RTF2, RTKN2, RTL10, RTL5, RTL6, RTN4IP1, RUBCN, RUBCNL, RUNDC1, RUNDC3B, RUVBL1, RWDD2B, RYK, SAMD1,
SAMD9, SAMD9L, SAMM50, SAP30BP, SAR1B, SARAF, SASS6, SBDS, SBDSP1, SCAF4, SCAF8, SCAMP1, SCAP, SCARF2, SCARNA6, SCG3, SCGB1C1, SCML1, SCML2, SCNN1G, SCO1, SCPEP1, SDCBP, SDE2, SDHAP1,
SDHAP2, SDHB, SDK1, SDS, SEC24C, SEC24D, SELENOF, SELENOH, SELENOI, SELENOM, SELL, SEM1, SEMA3A, SEMA4F, SENP6, SENP7, SEPTIN10, SEPTIN11, SEPTIN7P2, SEPTIN7P9, SERHL, SERPINB8, SERTAD3, SETD6, SETDB1,
SF3A1, SF3B5, SFSWAP, SGO2, SGPP1, SH2B1, SH3BGRL2, SH3PXD2A, SH3TC2, SHARPIN, SHC2, SHC3, SHCBP1, SHFL, SHISA2, SHISA7, SHPK, SIK2, SIL1, SIRT4, SIX1, SKA1, SKA3, SKAP2, SLC10A6,
SLC10A7, SLC12A9, SLC16A13, SLC16A6, SLC16A9, SLC19A3, SLC22A11, SLC25A11, SLC25A14, SLC25A15, SLC25A16, SLC25A20, SLC25A21, SLC25A23, SLC25A27, SLC25A40, SLC25A46, SLC25A5-AS1, SLC25A6, SLC26A5, SLC27A4, SLC27A6, SLC29A2, SLC2A10, SLC2A4,
SLC30A6, SLC30A7, SLC30A9, SLC35A3, SLC35B1, SLC35B4, SLC35D4, SLC35F1, SLC35F2, SLC35G1, SLC35G2, SLC35H1, SLC37A2, SLC38A7, SLC38A9, SLC39A14, SLC43A1, SLC49A3, SLC4A1AP, SLC4A2, SLC4A4, SLC52A2, SLC60A2, SLC67A2, SLC6A15,
SLC71A3P, SLC8A3, SLC9A3-OT1, SLC9A7P1, SLC9B1, SLFN5, SLIT2, SLMAP, SLU7, SLX4, SLX4IP, SMAGP, SMCHD1, SMG6, SMIM13, SMIM15, SMIM19, SMIM20, SMIM26, SMIM8, SMOC1, SMPD4, SNAI3, SNAP23, SNAP25,
SNAP47, SNAPC2, SNCAIP, SND1-IT1, SNHG11, SNHG29, SNHG7, SNORA44, SNORA54, SNORA59A, SNORA59B, SNORA61, SNORA67, SNORA81, SNORD100, SNORD12C, SNORD45A, SNORD46, SNORD59A, SNORD62A, SNORD62B, SNORD68, SNRNP25, SNRNP48, SNRPA1,
SNRPC, SNRPD2, SNRPE, SNRPF, SNU13, SNX24, SNX32, SON, SOS2, SOWAHC, SOWAHD, SOX15, SOX5, SP140L, SPAG1, SPAG16, SPAG5, SPATA2L, SPATA7, SPC25, SPCS1, SPECC1L, SPEN-AS1, SPG21, SPG7,
SPICE1, SPIDR, SPIN2B, SPIN3, SPIRE2, SPMIP4, SPOP, SPOUT1, SPPL2A, SPRED2, SPRING1, SPRY2, SPRYD7, SPSB1, SPSB3, SPTB, SRA1, SREK1, SRFBP1, SRM, SRP54, SRPK3, SRPRA, SRSF12, SRSF6,
SRXN1, SSH1, SSH2, SSR4, ST13, ST20, ST20-MTHFS, ST3GAL2, ST3GAL6, ST6GALNAC2, ST7-AS1, ST8SIA1, STAG1, STAG3L2, STAG3L4, STARD5, STEAP1, STIL, STING1, STK11IP, STK25, STK32B, STK32C, STK33, STON1,
STOX1, STRN, STT3B, STUM, STX1A, STYX, SUB1, SUCLA2, SUGCT, SUGT1P1, SULT1C4, SUMF2, SUMO2, SUPT20H, SUPT3H, SUPT4H1, SUPT7L, SUSD4, SUSD5, SVIP, SWAP70, SYCE2, SYCE3, SYDE2, SYMPK,
SYNCRIP, SYNJ2BP, SYNJ2BP-COX16, SYPL1, SYPL2, SYTL2, SZRD1, TAAR6, TAB3, TAF1, TAF2, TAF4B, TAF5, TAF7, TAF9, TAF9B, TAFA4, TAFAZZIN, TANGO6, TAPBPL, TAPT1, TARS1, TASOR, TASOR2, TASP1,
TAX1BP1, TBC1D1, TBC1D19, TBC1D22B, TBC1D8B, TBC1D9B, TBCE, TBKBP1, TBP, TBXA2R, TCAIM, TCEAL2, TCEAL3, TCEAL8, TCF25, TCTN2, TDRP, TEAD2, TEC, TEKT3, TENT5C, TERF2, TEX9, TFIP11, TFPI,
TFPT, TGIF2-RAB5IF, TGS1, THADA, THAP12, THAP6, THAP7, THAP7-AS1, THBD, THEM4, THG1L, THRB, THSD7A, TICRR, TIGD1, TIMM13, TIMM17B, TIMM9, TIMMDC1, TIMP1, TIPIN, TIPRL, TLCD4-RWDD3, TLK2, TLL2,
TLR3, TM2D1, TM2D2, TMA16, TMC7, TMCO1, TMCO4, TMED3, TMEM11, TMEM116, TMEM120B, TMEM131L, TMEM132C, TMEM139, TMEM160, TMEM167A, TMEM168, TMEM183A, TMEM183BP, TMEM184C, TMEM186, TMEM200B, TMEM209, TMEM217, TMEM219,
TMEM222, TMEM232, TMEM244, TMEM263, TMEM266, TMEM33, TMEM37, TMEM44, TMEM45A, TMEM50B, TMEM53, TMEM65, TMEM67, TMEM68, TMEM74, TMEM91, TMPO, TMPPE, TMSB15B, TMSB4X, TNFAIP1, TNFAIP2, TNFAIP3, TNFAIP8, TNFRSF10B,
TNFRSF11B, TNKS, TNPO1, TOP1MT, TOP6BL, TOPBP1, TOPORS, TOR1B, TOX4, TP53TG1, TPPP, TPTE2P1, TPTEP1, TPX2, TRADD, TRAF2, TRAP1, TRAPPC1, TRAPPC12, TRAPPC13, TRAPPC2B, TRERF1, TRIAP1, TRIM13, TRIM14,
TRIM21, TRIM23, TRIM24, TRIM25, TRIM38, TRIM61, TRMO, TRMT13, TRMT2B, TRNAU1AP, TRPC4, TRPM2, TRPM7, TRRAP, TSACC, TSEN2, TSGA10, TSHR, TSNAXIP1, TSPAN11, TSPAN12, TSPAN15, TSPAN16, TSPAN19, TSPAN3,
TSPAN6, TSPYL1, TSPYL5, TSSC4, TSSK3, TTC1, TTC12, TTC14, TTC19, TTC21B, TTC22, TTC27, TTC28, TTC29, TTC33, TTF2, TTLL13, TTLL9, TUBA1C, TUBB2B, TUBD1, TUBGCP3, TUBGCP4, TUG1, TULP4,
TUT4, TVP23B, TVP23C, TVP23C-CDRT4, TXLNB, TXLNG, TXN2, TXNDC12, TXNRD1, TYK2, U2AF2, UACA, UAP1, UBAC1, UBAP1, UBAP2, UBASH3B, UBE2D1, UBE2R2, UBE2V2, UBE2W, UBE4B, UBLCP1, UBP1, UBQLN4,
UBXN1, UBXN8, UCHL3, UGGT2, ULBP1, ULBP3, ULK4, UNK, UNQ6494, UPF3B, UPP1, UQCC1, UQCC2, UQCR10, USE1, USF3, USP1, USP12, USP34, USP40, USP42, UTP3, VAMP5, VAMP7, VAV3,
VBP1, VCF2, VCL, VDR, VKORC1L1, VPS13A, VPS13C, VPS16, VPS26C, VPS28, VPS29, VPS33A, VPS41, VPS53, VTI1A, VTRNA1-1, VWA5A, WAPL, WARS2, WASF2, WASHC2A, WASHC2C, WASHC3, WASL, WBP11,
WDFY1, WDPCP, WDR13, WDR19, WDR27, WDR4, WDR5, WFDC1, WHAMMP3, WIPF2, WNK1, WNK3, WNT2, WNT5A, WRAP73, WWC2, WWC2-AS2, WWP1, XAB2, XK, XPA, XPNPEP3, XPO4, XPO5, XPO6,
XRCC2, XRCC4, XTBD1, YARS2, YBX1, YBX2, YIPF4, YJU2, YOD1, YTHDC2, YTHDF1, YY1, ZACN, ZBBX, ZBED3, ZBTB37, ZBTB39, ZBTB8B, ZC3H6, ZC3H8, ZC4H2, ZCCHC18, ZCCHC3, ZCCHC8, ZDHHC15,
ZDHHC2, ZDHHC24, ZDHHC6, ZDHHC8BP, ZFAND1, ZFAND2A, ZFAND3, ZFP1, ZFP14, ZFP2, ZFP3, ZFP30, ZFP36, ZFP36L2, ZFP37, ZFP41, ZFP64, ZFP82, ZFPM2, ZFR, ZFTA, ZIK1, ZMIZ2, ZMYM1, ZMYM4,
ZMYND10, ZMYND15, ZNF10, ZNF101, ZNF112, ZNF132, ZNF138, ZNF14, ZNF140, ZNF143, ZNF148, ZNF165, ZNF17, ZNF18, ZNF180, ZNF197, ZNF20, ZNF204P, ZNF214, ZNF222, ZNF224, ZNF226, ZNF229, ZNF23, ZNF230,
ZNF232, ZNF233, ZNF234, ZNF235, ZNF25, ZNF254, ZNF257, ZNF26, ZNF260, ZNF263, ZNF274, ZNF28, ZNF284, ZNF285, ZNF286A, ZNF300, ZNF300P1, ZNF32, ZNF331, ZNF334, ZNF335, ZNF33A, ZNF33B, ZNF341, ZNF35,
ZNF350, ZNF354C, ZNF366, ZNF382, ZNF414, ZNF419, ZNF420, ZNF426, ZNF429, ZNF431, ZNF432, ZNF438, ZNF440, ZNF443, ZNF445, ZNF45, ZNF454, ZNF461, ZNF468, ZNF470, ZNF471, ZNF485, ZNF490, ZNF497, ZNF501,
ZNF502, ZNF506, ZNF518B, ZNF519, ZNF524, ZNF525, ZNF527, ZNF529, ZNF530, ZNF536, ZNF544, ZNF546, ZNF547, ZNF548, ZNF554, ZNF555, ZNF557, ZNF559, ZNF559-ZNF177, ZNF561, ZNF563, ZNF568, ZNF571, ZNF572, ZNF573,
ZNF577, ZNF578, ZNF579, ZNF583, ZNF584, ZNF585A, ZNF585B, ZNF586, ZNF594, ZNF596, ZNF599, ZNF600, ZNF607, ZNF611, ZNF613, ZNF614, ZNF615, ZNF616, ZNF620, ZNF624, ZNF629, ZNF639, ZNF660, ZNF667, ZNF670,
ZNF670-ZNF695, ZNF671, ZNF674, ZNF675, ZNF677, ZNF687, ZNF688, ZNF69, ZNF691, ZNF697, ZNF7, ZNF70, ZNF702P, ZNF707, ZNF713, ZNF724, ZNF727, ZNF737, ZNF75D, ZNF761, ZNF763, ZNF767P, ZNF77, ZNF774, ZNF780A,
ZNF780B, ZNF781, ZNF788P, ZNF791, ZNF793, ZNF804A, ZNF808, ZNF81, ZNF815P, ZNF816, ZNF816-ZNF321P, ZNF829, ZNF83, ZNF830, ZNF833P, ZNF836, ZNF84, ZNF841, ZNF845, ZNF846, ZNF85, ZNF853, ZNF862, ZNF875, ZNF878,
ZNF879, ZNF880, ZNF92, ZRANB2, ZSCAN1, ZSCAN23, ZSCAN31, ZSWIM1, ZSWIM2, ZWINT
